Set: enpp1
Species: Homo sapiens
Database: Harmonizome dataset GeneRIF Biological Term Annotations
Description: ectonucleotide pyrophosphatase/phosphodiesterase 1. This gene is a member of the ecto-nucleotide pyrophosphatase/phosphodiesterase (ENPP) family. The encoded protein is a type II transmembrane glycoprotein comprising two identical disulfide-bonded subunits. This protein has broad specificity and cleaves a variety of substrates, including phosphodiester bonds of nucleotides and nucleotide sugars and pyrophosphate bonds of nucleotides and nucleotide sugars. This protein may function to hydrolyze nucleoside 5' triphosphates to their corresponding monophosphates and may also hydrolyze diadenosine polyphosphates. Mutations in this gene have been associated with 'idiopathic' infantile arterial calcification, ossification of the posterior longitudinal ligament of the spine (OPLL), and insulin resistance. [provided by RefSeq, Jul 2008] (NCBI Entrez Gene Database, 5167)
Set type: biological term
Association: gene-biological term associations from literature-supported statements describing functions of genes
Measurement: association by literature curation

Genes (14):
ENPP1 ABCC6 TIMP1 ADIPOQ SLC20A2 INSIG2 ANKH TCF7L2 PPARG GHSR NT5E PLIN1 GOLGB1 HOXA7
